GO term: protein sequestering activity
Species: Mus musculus
Database: Gene Ontology annotations
Description: Binding to a protein to prevent it from interacting with other partners or to inhibit its localization to the area of the cell or complex where it is active.
Identifier: GO:0140311
Parent terms: is a molecular sequestering activity
Child terms with annotated genes: actin monomer sequestering activity (3)
Aspect: molecular function
Evidence codes: IBA biological aspect of ancestor; IDA direct assay; IEA electronic annotation; IGI genetic interaction; IMP mutant phenotype; ISO sequence orthology; ISS sequence or structural similarity

Genes annotated directly (26):
- Brap (BRCA1 associated protein): enables, IDA PMID:23707952; ISO; IEA
- Cer1 (cerberus 1, DAN family BMP antagonist): enables, IDA (has input Bmp4; part of negative regulation of BMP signaling pathway; occurs in extracellular region) PMID:10748465; IEA; ISO
- Dand5 (DAN domain family member 5, BMP antagonist): enables, IDA (has input Nodal; part of negative regulation of nodal signaling pathway) PMID:15466485
- Dzip1 (DAZ interacting protein 1): enables, IMP (occurs in fibroblast; occurs in cytoplasm; has input Gli3) PMID:23955340; IMP (occurs in mesenchymal stem cell; occurs in cytoplasm; has input Gli3) PMID:23955340; IBA
- Fstl4 (follistatin-like 4): enables, IDA PMID:24573299
- Grem2 (gremlin 2, DAN family BMP antagonist): enables, IMP (has input Bmp2; has input Bmp4; has input Bmp7) PMID:23063586
- Ikbip (IKBKB interacting protein): enables, ISS (part of negative regulation of canonical NF-kappaB signal transduction; occurs in endoplasmic reticulum membrane)
- Impact (impact, RWD domain protein): enables, IDA (has input Eif2ak4) PMID:24333428
- Inha (inhibin alpha): contributes to, IEA; ISO
- Inhba (inhibin beta-A): contributes to, IEA; ISO
- Laptm5 (lysosomal-associated protein transmembrane 5): enables, IMP (has input Cd247) PMID:18619870; IBA
- Nbl1 (NBL1, DAN family BMP antagonist): enables, IDA (part of negative regulation of BMP signaling pathway; has input Bmp2) PMID:9660951
- Nfkbia (nuclear factor of kappa light polypeptide gene enhancer in B cells inhibitor, alpha): enables, ISS; IBA; IEA; ISO
- Nfkbie (nuclear factor of kappa light polypeptide gene enhancer in B cells inhibitor, epsilon): enables, IMP (has input UniProtKB:P15307) PMID:32170099; IBA; ISO
- Plin1 (perilipin 1): enables, IDA (part of negative regulation of triglyceride catabolic process; has input Abhd5) PMID:15136565; IDA PMID:16243839; IDA PMID:19515989; IDA (directly negatively regulates lipase activator activity) PMID:19850935
- Sfn (stratifin): enables, IMP (occurs in cytoplasm) PMID:25668240; ISS; IEA; ISO
- Smo (smoothened, frizzled class receptor): enables, IDA PMID:33886552; IDA (has input Prkaca; part of smoothened signaling pathway) PMID:39138140; IEA; ISO
- Spi1 (Spi-1 proto-oncogene): enables, IMP (happens during pro-T cell differentiation) PMID:29924977; IMP (has input UniProtKB:Q03347; has input Satb1) PMID:29924977
- Sri (sorcin): enables, IMP (has input Mlxipl) PMID:22338092
- Stat3 (signal transducer and activator of transcription 3): enables, IDA (occurs in macrophage; has input Nfkb1) PMID:20706987
- Sufu (SUFU negative regulator of hedgehog signaling): enables, IGI with Gli1 (occurs in cytoplasm; has input Gli1; has input Gli2) PMID:16316410; IGI with Gli2 (occurs in cytoplasm; has input Gli1; has input Gli2) PMID:16316410; IDA (has input Gli1; part of negative regulation of smoothened signaling pathway) PMID:20956384; IDA (has input Gli2; part of negative regulation of smoothened signaling pathway) PMID:20956384; 4 more
- Tacc3 (transforming, acidic coiled-coil containing protein 3): enables, IDA (has input Arnt) PMID:11025203
- Thra (thyroid hormone receptor alpha): enables, IDA (occurs in cytoplasm; has input Thra) PMID:16322094
- Tmsb4x (thymosin, beta 4, X chromosome): enables, IBA; IEA; ISO
- Upf3a (UPF3 regulator of nonsense transcripts homolog A (yeast)): enables, ISO (part of negative regulation of nuclear-transcribed mRNA catabolic process, nonsense-mediated decay; occurs in cytoplasm; has input Upf2)
- Vopp1 (vesicular, overexpressed in cancer, prosurvival protein 1): enables, IEA

Genes annotated directly: enables, IEA; ISO (19):
Grem1, Cdkn1a, Sec14l1, Insig1, Lrrc15, Smad6, Tarbp2, Mdfi, Znfx1, Ddx56, Ywhab, Sag, Insig2, Hspa5, Ttc36, Ywhae, Znrd2, Kifbp, Nck1

Genes annotated directly: enables, ISO (8):
- Cabp1 (calcium binding protein 1)
- Cd46 (CD46 antigen, complement regulatory protein)
- Tmc8 (transmembrane channel-like gene family 8)
- Mgrn1 (mahogunin, ring finger 1)
- Nfkb1 (nuclear factor of kappa light polypeptide gene enhancer in B cells 1, p105)
- Snca (synuclein, alpha)
- Sdcbp (syndecan binding protein)
- Ctnnd1 (catenin delta 1)

Genes annotated directly: enables, ISS; IEA; ISO (7):
Castor1, Clu, Gabarap, Sesn2, Sqstm1, Ywhag, Ywhaz

Genes annotated directly: enables, IBA (7):
Tmsb15b2, Tmsb15a, Tmsb15b1, Stk11ip, Pxn, Tmsb10, Frmd6

Genes annotated directly: enables, ISS; ISO (5):
Cd59a, Cd59b, Dbn1, Flna, Pdcd5

Further genes annotated to more specific terms (1):
Pfn1
